Organism: Homo sapiens
Source: CellMarker 2.0
Tissue: Peripheral blood
Condition: Renal Cell Carcinoma

Marker genes (1):
- CD14 (CD14 molecule): experiment (PMID 32073142)

Cell type: Classical monocyte, Peripheral blood, Renal Cell Carcinoma
Cell Ontology: CL:0000860
Papers: Characteristics, dynamic changes, and prognostic significance of TCR repertoire profiling in patients with renal cell carcinoma. The Journal of pathology 2020 (PMID 32073142)
